pontocerebellar hypoplasia type 2B
Rattus norvegicus, Alliance of Genome Resources disease annotations

A severe pontocerebellar hypoplasia that is characterized by progressive microcephaly, clonus, dysphagia and failure to thrive, has material basis in autosomal recessive inheritance of mutation in the TSEN2 gene.

Identifier: DOID:0060268
Synonyms: PCH2B; TSEN2-RELATED CONDITION
Parent terms: is a autosomal recessive disease; is a pontocerebellar hypoplasia type 2
Evidence codes: IEA electronic annotation

Associated genes (1):
- Tsen2 (tRNA splicing endonuclease subunit 2): implicated via orthology, IEA based on TSEN2 (Hsa)
